Organism: Mus musculus
Source: Gene Ontology annotations
Aspect: biological process
Evidence codes: IMP mutant phenotype; NAS non-traceable author statement

Genes annotated directly (3):
- Ccr7 (C-C motif chemokine receptor 7): involved in, IMP PMID:15845453
- Clec2i (C-type lectin domain family 2, member i): involved in, NAS PMID:16143319
- Nedd9 (neural precursor cell expressed, developmentally down-regulated gene 9): involved in, IMP PMID:27359298

GO term: positive regulation of immunological synapse formation
Any process that activates or increases the frequency, rate or extent of immunological synapse formation.
Identifier: GO:2000522
Synonyms: positive regulation of formation of immunological synapse
Parent terms: is a positive regulation of cellular process; is a regulation of immunological synapse formation
Regulates: positively regulates immunological synapse formation
